Transcription factor: ZNF711 (ZFX family zinc finger ZNF711)
Species: Homo sapiens
Database: TFLink, small- and large-scale evidence

Targets (1504):
AAK1, ABCB8, ABCC11, ABHD13, ABR, ABTB1, ACAD11, ACBD6, ACO2, ACOT13, ACP1, ACP2, ACSF3, ACSL3, ACTG1, ACVR2A, ACYP2, ADAM17, ADAP2, ADAT2, ADO, AFF4, AGFG1, AGK, AGPAT3,
AHSA2P, AKAP1, AKAP7, AKAP9, AKT1S1, ALDH9A1, ALG10B, ALG3, ALG9, ALKBH3, AMFR, AMOTL2, ANAPC5, ANKAR, ANKFY1, ANKMY1, ANKRA2, ANKRD11, ANKRD13D, ANKRD23, ANKRD39, ANKRD40, ANKRD46, ANLN, ANXA4,
AP1S1, AP3S2, AQR, ARF3, ARFGEF2, ARFRP1, ARHGAP1, ARHGAP19, ARHGAP21, ARHGDIA, ARHGEF11, ARHGEF12, ARHGEF7, ARID1B, ARID4B, ARID5B, ARIH1, ARIH2, ARL2BP, ARMC10, ARMH3, ARPP19, ASDURF, ASNSD1, ASXL1,
ATG14, ATG2A, ATIC, ATL1, ATP13A4, ATP2C1, ATP5F1B, ATP5MC2, ATP5ME, ATP5PF, ATP6V1E2, ATP6V1G1, ATP9A, ATP9B, ATPAF1, ATRAID, ATXN7, AURKAIP1, AVL9, AXIN2, AZIN1, B4GALT5, B4GALT7, BAD, BAG5,
BANF1, BANP, BBIP1, BBS1, BCAP29, BCAR3, BCKDK, BCL2L1, BCL2L2, BCL9, BIVM, BLOC1S1, BMS1, BOD1, BOD1L1, BORCS8, BPNT2, BPTF, BRCA2, BRD2, BRD4, BRD9, BRF1, BRF2, BRWD1,
BTBD10, BUD23, BZW1, C10orf143, C12orf76, C17orf67, C17orf75, C18orf21, C19orf12, C1orf122, C1orf53, C1QBP, C2orf42, C3orf38, C8orf33, CA13, CACYBP, CAMKMT, CAND1, CANX, CAPG, CARINH, CARS2, CASD1, CAT,
CBLL1, CBLN3, CBX1, CCAR2, CCDC112, CCDC117, CCDC149, CCDC187, CCDC40, CCDC47, CCDC57, CCDC59, CCDC88B, CCDC97, CCNJ, CCNL1, CCT2, CCT6A, CD276, CDC16, CDC25A, CDC26, CDC27, CDC40, CDC5L,
CDC73, CDCA3, CDCA7, CDH22, CDIP1, CDK12, CDK13, CDK2AP1, CDK4, CDK5, CDK5RAP1, CDKN2AIP, CEBPG, CELF1, CENPP, CEP162, CEP290, CERS2, CERT1, CFAP210, CFAP410, CFAP70, CGGBP1, CHCHD2, CHCHD3,
CHD8, CHFR, CHMP3, CHPF, CHRAC1, CIAPIN1, CIBAR1, CIZ1, CLK3, CLPX, CLTA, CLTCL1, CNBD2, CNBP, CNIH3, CNOT4, CNOT7, CNPY4, CNTD1, COA3, COA5, COA6, COA8, COG1, COG4,
COG5, COMMD10, COMMD2, COP1, COPB1, COPB2, COPS2, COPS4, COPS7B, COPZ1, COQ4, COQ5, COQ8A, COQ9, COX11, COX16, COX17, CPEB3, CPNE1, CPSF1, CPSF7, CREBZF, CROT, CRPPA, CRTAP,
CRTC2, CRTC3, CSTF2T, CSTPP1, CTBP1, CUL4A, CUL5, CWC25, CWC27, CYB561A3, CYP51A1, DALRD3, DBH, DBR1, DCAF17, DCAF6, DCAF8, DCAKD, DCLRE1A, DCP1A, DCUN1D1, DCUN1D3, DDX19A, DDX19B, DDX21,
DDX55, DDX59, DDX6, DECR1, DELE1, DENND1B, DENND6B, DENR, DGCR8, DGKE, DHRS7, DHX30, DHX33, DHX36, DHX9, DICER1, DIS3L, DLAT, DLD, DLL1, DMAP1, DMTN, DNAJB12, DNAJB4, DNAJB9,
DNAJC2, DNAJC25, DNAJC25-GNG10, DNAJC27, DNM1, DNM1L, DNMT3A, DNPEP, DOCK7, DPH7, DPP3, DPY19L3, DPY19L4, DRC4, DRC8, DRG1, DRG2, DSTYK, DTD1, DTNB, DTWD1, DTWD2, DUS1L, DUS4L, DUSP16,
DUSP28, DVL3, DYNLT2, E2F4, EAF2, EAPP, ECE2, ECPAS, EDC4, EDF1, EEF1A1, EEF1AKMT4, EEF1AKMT4-ECE2, EEF1B2, EEF1D, EEFSEC, EFCAB7, EFHB, EIF1AD, EIF2AK4, EIF2B4, EIF2D, EIF3B, EIF3F, EIF4E2,
EIF4E3, EIF4G1, EIF5, EIF5B, ELMOD3, ELP2, EMC4, EMG1, ENOX2, EPM2AIP1, EPS8, ERBIN, ERCC6L2, ERGIC2, ERI2, ERI3, ERMARD, ERP44, ERV3-1, ESD, ESF1, ETFA, EWSR1, EXD2, EXD3,
EXOC8, EXOSC3, FAIM, FAM117A, FAM120A, FAM120AOS, FAM120B, FAM133B, FAM217B, FAM227B, FAM228B, FAM3A, FAM53C, FAM76A, FASTK, FASTKD2, FASTKD4, FBXL13, FBXL5, FBXO11, FBXO21, FBXO22, FBXO31, FBXO38, FBXO42,
FBXO5, FBXW2, FDPS, FER, FH, FKBP10, FMO5, FN3K, FOXK2, FOXM1, FRA10AC1, FREM1, FRS2, FTO, FXN, FYTTD1, FZD1, FZD6, G2E3, GABPA, GABPB1, GALK2, GART, GCH1, GEMIN4,
GEMIN7, GFM2, GFUS, GGA2, GGPS1, GIPC2, GLB1L, GNAS, GNPTG, GOLGA1, GOLGA3, GOLGB1, GOSR1, GPBP1L1, GPD1L, GPD2, GPLD1, GPN2, GPR137, GPR27, GPX7, GRPEL2, GRSF1, GSAP, GSK3A,
GSTA4, GSTCD, GTF3C3, GTF3C5, GTPBP10, GTPBP3, GVQW3, H2AX, H2BC26, H3-3A, H6PD, HACD3, HAPSTR1, HAT1, HDAC3, HDAC4, HDAC8, HDGF, HDHD5, HDLBP, HEBP1, HECTD1, HELQ, HEMK1, HEMK2,
HERC3, HERPUD2, HEXD, HEXIM2, HIRA, HLCS, HMGB1, HMGCS1, HMGN1, HMGXB3, HNRNPA3, HNRNPC, HNRNPH1, HNRNPUL1, HOXA4, HSD17B12, HSP90B1, HSPA4, HSPA8, HSPA9, HSPD1, HSPE1, HSPE1-MOB4, HSPH1, HUS1,
HYCC2, IAH1, IFT38, IFT56, IFT57, IFTAP, IGFL4, IGHMBP2, ILF2, IMP4, IMPACT, ING5, INO80B, INO80B-WBP1, INTS12, INTS14, INTS2, INTS5, IPO4, IPO5, IPO7, IPPK, IQCB1, IQGAP3, IQSEC1,
IREB2, ISY1, ITFG2, ITGA7, ITGB3BP, ITPRID2, ITSN1, JAK1, JMJD4, JRK, JTB, KANSL1, KANSL2, KAT7, KBTBD2, KCNJ2, KCTD18, KCTD3, KCTD5, KDELR1, KDM4C, KDM5C, KHNYN, KIAA0586, KIAA1191,
KIAA1549, KIF2A, KIN, KLC1, KLC2, KLHDC2, KLHL20, KLHL9, KMT5B, KNSTRN, KNTC1, KPNA1, KPNA2, KRR1, KYAT1, LAMP1, LANCL1, LAPTM4A, LARP1B, LAS1L, LEMD2, LGALS3BP, LIAS, LIG4, LIMA1,
LIPT2, LNPEP, LPGAT1, LRP11, LRRC27, LRRC40, LRRC8A, LRRK1, LRSAM1, LSG1, LSM14A, LSM3, LSM5, LTAP1, LTBR, LTO1, LTV1, LUC7L3, LYPLAL1, LYRM1, LYRM9, LYSET, LZIC, MADCAM1, MAF1,
MAGI2, MAGOHB, MAK16, MAML1, MAN1A2, MAN2C1, MANEAL, MAP2K2, MAP3K10, MAP4K5, MAPK14, MAPKAPK5, MARCHF6, MARCHF7, MARK1, MARK2, MARK4, MASP2, MATCAP2, MAU2, MBIP, MBOAT2, MBTPS1, MCEE, MCM3AP,
MCM4, MCMBP, MDH1B, MDH2, MDM4, MED15, MED22, MEF2B, METTL15, METTL16, METTL25, METTL8, MGAT1, MGME1, MGRN1, MIA2, MIGA1, MITD1, MKRN2, MKRN3, MLH1, MLST8, MNAT1, MOAP1, MOB4,
MON1A, MORN4, MPC2, MPHOSPH10, MPLKIP, MPPE1, MRE11, MRPL1, MRPL12, MRPL13, MRPL16, MRPL19, MRPL21, MRPL24, MRPL27, MRPL30, MRPL33, MRPL39, MRPL4, MRPL40, MRPL44, MRPL48, MRPL50, MRPL53, MRPL55,
MRPL57, MRPL58, MRPS15, MRPS16, MRPS18C, MRPS2, MRPS22, MRPS31, MRS2, MSH6, MSL2, MT-ND2, MTA3, MTARC1, MTBP, MTDH, MTERF4, MTIF2, MTMR9, MTOR, MTR, MTX2, MUL1, MVK, MYEF2,
NAA15, NAA35, NAA60, NAE1, NAIF1, NANP, NAPEPLD, NBPF1, NCBP3, NCK2, NCOA4, NCOA5, NCOA7, NCOR1, NCSTN, NDST2, NDUFAF1, NDUFAF3, NDUFB2, NDUFB3, NDUFC1, NDUFC2, NDUFC2-KCTD14, NDUFS1, NDUFS7,
NDUFV2, NEU3, NFATC3, NFKB1, NFKBIZ, NGDN, NGRN, NHLRC2, NIPAL2, NIPSNAP2, NKAP, NKAPD1, NKTR, NME1, NME2, NMNAT1, NMT1, NNT, NOA1, NOL11, NOL12, NOL4, NOL8, NOL9, NOP16,
NOSIP, NOXA1, NPLOC4, NR1H2, NR1H3, NRBP1, NRDC, NRDE2, NSA2, NSD1, NSD3, NSFL1C, NSL1, NSMAF, NSMCE4A, NT5C, NT5C3A, NT5DC1, NT5M, NUBP1, NUCLEOLIN, NUDCD3, NUDT18, NUDT2, NUF2,
NUP107, NUP133, NUP214, NUP42, NUP54, OFD1, OGFOD3, OLA1, OPA1, ORC5, ORC6, OSBPL11, OSCP1, OSER1, OSTC, OTUB1, OTUD7B, P3H4, PAAT, PABPN1, PAIP1, PAN3, PANK4, PARD3B, PARK7,
PARP16, PAXIP1, PBLD, PCBD2, PCBP2, PCGF3, PCID2, PCLAF, PCM1, PCNP, PCNX4, PDCD2, PDCD6IP, PDCL3, PDE4A, PDE6D, PDIA4, PDXK, PEG10, PEMT, PEX13, PEX2, PEX3, PFDN6, PFKM,
PFN4, PHB2, PHF3, PHF5A, PHF8, PHLDA3, PHOSPHO2, PHRF1, PHYKPL, PI4KB, PIDD1, PIERCE1, PIGG, PIGL, PIGP, PIGQ, PIGV, PIH1D1, PIH1D2, PINK1, PIP4P2, PLEKHA8, PLEKHJ1, PLEKHM3, PNPLA8,
POLD2, POLD3, POLG, POLG2, POLK, POLR2B, POLR2H, POR, POU3F2, PPAN, PPCDC, PPCS, PPIG, PPIL3, PPM1A, PPOX, PPP1R35, PPP1R9A, PPP2R3C, PPP2R5B, PPP4R1, PPP4R3A, PPP4R3B, PRCC, PRDM15,
PRDX1, PRELID3B, PREPL, PRKAR1A, PRKCH, PROCA1, PRORP, PROX1, PRPF31, PRPF4, PRR34, PRRG2, PSCA, PSIP1, PSMA1, PSMA3, PSMA7, PSMB7, PSMC2, PSMC6, PSMD14, PSMD2, PSMD3, PSMD5, PSMD7,
PSMF1, PSMG3, PSPH, PSTK, PTCD3, PTER, PTOV1, PTPMT1, PTPN11, PTPN21, PTPN4, PTRHD1, PUF60, PUM2, PUS10, PWP1, PYCR2, PYURF, QRICH1, QSER1, RAB18, RAB30, RAB7A, RAB7B, RAD17,
RAD23B, RAD51C, RAD52, RAN, RANBP1, RANBP17, RAP1GDS1, RB1CC1, RBAK, RBAK-RBAKDN, RBBP4, RBBP5, RBBP6, RBIS, RBKS, RBM14, RBM17, RBM25, RBM28, RBM33, RBM39, RBM41, RBSN, RC3H2, RCBTB2,
RCC1, RCCD1, RCN2, REEP3, REEP5, RELL2, RETSAT, REXO4, REXO5, RFWD3, RFX1, RFXANK, RGS5, RHBDD3, RHNO1, RHOB, RHOQ, RIBC1, RIC8B, RILPL1, RINT1, RIOK2, RIPOR1, RITA1, RLF,
RMDN1, RNF10, RNF103, RNF135, RNF139, RNF141, RNF149, RNF167, RNF187, RNF19A, RNF34, RNF4, RO60, RPL12, RPL14, RPL17, RPL17-C18orf32, RPL21, RPL22, RPL22L1, RPL23A, RPL27A, RPL29, RPL3, RPL32,
RPL37, RPL37A, RPL6, RPL7A, RPL9, RPLP2, RPP38, RPS11, RPS19, RPS23, RPS27, RPS5, RPS6, RPS6KB1, RPS7, RPTOR, RRM2, RRM2B, RRP15, RSRC1, RTEL1, RTTN, RUBCN, RUSF1, RUVBL1,
RWDD1, RWDD3, RXYLT1, SAE1, SAMD15, SAR1B, SCAF1, SCLY, SCNM1, SCYL1, SDE2, SDHAF2, SDHAF3, SDHC, SEC13, SEC22B, SEC22C, SEC24B, SEC61G, SELENOH, SELENOS, SEM1, SEMA4C, SENP1, SENP6,
SEPHS1, SEPTIN2, SEPTIN7, SERP1, SETD2, SETD5, SF3A2, SF3A3, SF3B2, SF3B3, SF3B6, SFSWAP, SGCE, SGO2, SH2B1, SH2D6, SH3YL1, SHARPIN, SHOC2, SIL1, SKA3, SKP1, SLC11A2, SLC22A5, SLC24A1,
SLC25A11, SLC25A25, SLC25A3, SLC25A36, SLC25A51, SLC27A5, SLC2A4RG, SLC2A8, SLC30A5, SLC33A1, SLC35A3, SLC35B3, SLC35D1, SLC37A1, SLC39A6, SLC39A9, SLC44A1, SLC4A1AP, SLC5A6, SLC7A6, SLTM, SLX9, SMAD5, SMARCA4, SMARCA5,
SMARCAL1, SMARCD2, SMARCE1, SMC1A, SMG5, SMG6, SMG7, SMG8, SMIM26, SMNDC1, SMU1, SMURF2, SNAP47, SNAPIN, SNRNP27, SNRNP70, SNRPA1, SNRPB, SNRPB2, SNRPD1, SNRPG, SNTB2, SNX19, SNX24, SNX27,
SNX5, SNX8, SOD2, SON, SOS1, SOX6, SPACA9, SPAG8, SPATA17, SPCS2, SPG11, SPG7, SPIDR, SPPL2A, SPRTN, SRCAP, SREK1IP1, SRP19, SRRM1, SRRM2, SRRT, SRSF10, SRSF11, SS18, SS18L1,
SSBP1, SSU72, STEAP2, STIP1, STK16, STK35, STKLD1, STMN3, STOML2, STX16, STX16-NPEPL1, STX17, STX18, STXBP4, STYXL1, SUGCT, SUGP1, SULT6B1, SUN1, SUPT16H, SUPT7L, SURF4, SWT1, SYNPR, SYPL1,
SZRD1, TACO1, TAF12, TAF4, TAF6, TAF7, TAF9, TAPT1, TARBP2, TARDBP, TARS2, TARS3, TAS1R1, TATDN2, TATDN3, TBC1D16, TBC1D17, TBC1D19, TBC1D2, TBC1D8, TBL2, TBP, TCAF1, TCERG1, TCF12,
TCF25, TCTA, TCTN1, TDP2, TEDC1, TEFM, TENT2, TESK1, TEX14, TEX38, TFAM, TFPT, TGFBRAP1, TGOLN2, THAP2, THAP3, THAP5, THNSL2, THOC7, THUMPD2, TIGD1, TIGD6, TIMM9, TINF2, TK2,
TLK2, TM9SF1, TM9SF3, TMA16, TMBIM6, TMCC1, TMCO1, TMED10, TMED4, TMED8, TMEM101, TMEM109, TMEM128, TMEM138, TMEM165, TMEM18, TMEM198, TMEM203, TMEM209, TMEM214, TMEM242, TMEM248, TMEM250, TMEM41A, TMEM43,
TMEM62, TMEM64, TMEM69, TMEM79, TMEM9, TMTC3, TNIP1, TNPO1, TNPO3, TNRC18, TOM1, TOMM20, TOP2B, TOP3B, TOR1AIP1, TPM4, TRA2B, TRAF7, TRAM2, TRAPPC2, TRAPPC2B, TRDMT1, TRERF1, TRIM52, TRIP13,
TRIP4, TRMT1, TRMT2A, TRMT61B, TRMU, TRPM7, TRUB2, TSEN15, TSEN2, TSLIG1, TSLIG3B, TSN, TSPAN10, TSPAN31, TSR1, TSR3, TSSC4, TSSK3, TTBK2, TTC3, TTC32, TTC4, TTC8, TUBD1, TUBGCP3,
TUBGCP5, TUFM, TULP3, TUT1, TVP23B, TXN2, TXNDC9, TXNL4A, U2SURP, UBA2, UBA5, UBAP2L, UBB, UBE2C, UBE2D2, UBE2D3, UBE2I, UBE2J2, UBE2Q1, UBE2V1, UBE2Z, UBE3A, UBE3C, UBQLN2, UBXN4,
UCHL5, UIMC1, UNC50, UPF1, UPRT, UQCC6, URGCP, USB1, USF1, USP1, USP14, USP22, USP24, USP30, USP37, USP40, USP42, USP47, USP54, USP7, USP8, USPL1, UTP15, UTP3, VAMP4,
VCP, VDAC2, VHL, VMA22, VPS35, VPS36, VPS37A, VPS51, VPS54, VPS72, VPS9D1, VRK2, VTI1A, VWA8, WAC, WASF1, WDFY2, WDR11, WDR24, WDR26, WDR31, WDR36, WDR43, WDR45B, WDR46,
WDR73, WDR82, WDR83, WDR83OS, WWP2, WWTR1, XPC, XPO4, XRN1, XRRA1, YBEY, YIPF4, YJU2, YLPM1, YPEL1, YPEL5, YTHDC1, YTHDF2, YTHDF3, ZAR1L, ZBED11, ZBED3, ZBTB25, ZBTB26, ZBTB38,
ZBTB4, ZBTB45, ZBTB7A, ZC3H14, ZC3H3, ZC3H4, ZC3HAV1L, ZC3HC1, ZCCHC8, ZDHHC4, ZDHHC6, ZER1, ZFAND2A, ZFAND5, ZFC3H1, ZFP30, ZFP64, ZFR, ZFX, ZGPAT, ZKSCAN2, ZKSCAN8, ZMPSTE24, ZMYND12, ZMYND8,
ZNF10, ZNF112, ZNF12, ZNF136, ZNF14, ZNF143, ZNF146, ZNF165, ZNF174, ZNF180, ZNF189, ZNF195, ZNF197, ZNF205, ZNF207, ZNF213, ZNF24, ZNF250, ZNF260, ZNF273, ZNF276, ZNF280D, ZNF292, ZNF3, ZNF302,
ZNF319, ZNF32, ZNF337, ZNF346, ZNF354B, ZNF362, ZNF398, ZNF407, ZNF408, ZNF410, ZNF430, ZNF446, ZNF460, ZNF496, ZNF506, ZNF518A, ZNF544, ZNF561, ZNF565, ZNF569, ZNF570, ZNF579, ZNF580, ZNF581, ZNF592,
ZNF605, ZNF606, ZNF615, ZNF628, ZNF639, ZNF669, ZNF678, ZNF689, ZNF695, ZNF714, ZNF721, ZNF724, ZNF736, ZNF770, ZNF774, ZNF785, ZNF786, ZNF790, ZNF805, ZNF835, ZNF862, ZNF879, ZNF92, ZNFX1, ZSCAN25,
ZSCAN32, ZXDC, ZZEF1, ZZZ3
